Organism: Caenorhabditis elegans
Source: WormBase anatomy annotations

Genes expressed here (30):
- ace-2 (Carboxylic ester hydrolase): WBPaper00049020
- acr-2 (Acetylcholine receptor subunit beta-type acr-2): WBPaper00060815 | enriched, WBPaper00061340; WBPaper00061651; WBPaper00065841
- C24H12.2 (pseudo): enriched, WBPaper00065841; WBPaper00066550
- C26D10.6 (G protein): enriched, WBPaper00061340; WBPaper00065841; WBPaper00066550
- C30E1.9 (ncRNA): enriched, WBPaper00061651; WBPaper00066550
- ceh-16 (Homeobox protein engrailed-like ceh-16): WBPaper00024903
- ceh-44 (Homeobox protein cut-like ceh-44): WBPaper00060123 | enriched, WBPaper00061340
- ceh-48 (One cut domain family member): WBPaper00060123 | enriched, WBPaper00061340
- cfi-1 (AT-rich interactive domain-containing protein cfi-1): WBPaper00051453
- cho-1 (High-affinity choline transporter 1): WBPaper00049020 | enriched, WBPaper00061651; WBPaper00065841
- cnd-1 (Neurogenic differentiation factor 1): WBPaper00059932 | enriched, WBPaper00061340
- coq-8 (Atypical kinase coq-8, mitochondrial): WBPaper00027036
- exc-7 (RRM domain-containing protein): WBPaper00058767 | enriched, WBPaper00061340; WBPaper00061651
- F43C9.2 (Calmodulin;EF-hand domain-containing protein): enriched, WBPaper00061340; WBPaper00061651; WBPaper00066550
- F47D12.3 (BTB/POZ domain-containing protein): enriched, WBPaper00061340; WBPaper00061651; WBPaper00065841; 1 more
- flp-11 (SPLDEEDFAPESPLQ-amide): enriched, WBPaper00061340; WBPaper00065841; WBPaper00066550
- K09E4.4 (Alpha-N-acetylglucosaminidase): enriched, WBPaper00061340; WBPaper00061651; WBPaper00065841; 1 more
- K09F6.13 (Nuclear receptor domain-containing protein): enriched, WBPaper00061340; WBPaper00065841; WBPaper00066550
- lin-41 (Protein lin-41): WBPaper00061922
- lron-14 (eLRR (extracellular Leucine-Rich Repeat) ONly): enriched, WBPaper00061340; WBPaper00061651; WBPaper00065841; 1 more
- nlp-21 (Neuropeptide-Like Protein): enriched, WBPaper00061340; WBPaper00061651; WBPaper00065841; 1 more
- ric-4 (Synaptosomal-associated protein): enriched, WBPaper00061340; WBPaper00061651; WBPaper00066550
- T04C9.1 (Rho GTPase-activating protein 26;SH3 domain-containing protein): enriched, WBPaper00061651; WBPaper00066550
- twk-43 (Potassium channel domain-containing protein): enriched, WBPaper00061340; WBPaper00061651; WBPaper00065841; 1 more
- unc-129 (BMP-like protein unc-129): WBPaper00003139; WBPaper00041192; WBPaper00051453 | enriched, WBPaper00061651; WBPaper00065841
- unc-17 (Vesicular acetylcholine transporter unc-17): WBPaper00049020 | enriched, WBPaper00061340; WBPaper00061651; WBPaper00065841
- unc-4 (Homeobox protein unc-4): WBPaper00060123 | enriched, WBPaper00061340; WBPaper00061651; WBPaper00065841
- unc-53 (Adapter protein unc-53;Calponin-homology (CH) domain-containing protein): WBPaper00005353 | enriched, WBPaper00061651
- unc-62 (Homeobox protein unc-62): WBPaper00060123 | enriched, WBPaper00061340; WBPaper00061651; WBPaper00065841
- unc-8 (Degenerin unc-8): WBPaper00060815 | enriched, WBPaper00061340; WBPaper00061651; WBPaper00065841

Genes expressed here: WBPaper00060123 (16):
ceh-39 zfh-2 ceh-20 ceh-82 ceh-88 ceh-100 nsy-7 ceh-13 ceh-18 ceh-74 ceh-30 ceh-58 ceh-89 ceh-41 ceh-21 ceh-38

Genes expressed here: enriched, WBPaper00061340 (322):
aak-1, abhd-14, abts-3, abu-4, acr-12, acy-1, adr-1, aex-3, AH9.6, apd-3, apm-3, aqp-8, arrd-17, arrd-18, arrd-26, arrd-28, arrd-6, asp-4, atat-2, atf-2, atgp-1, B0491.6, bar-1, bkip-1, C03A3.1,
C03H5.6, C05E11.3, C09F5.3, C11H1.7, C13F10.1, C14A11.6, C14B4.2, C16E9.2, C17D12.5, C17E4.10, C17H12.10, C27D6.3, C31H5.5, C39D10.11, C50E3.6, C54E10.6, C54G4.5, C56G2.4, cah-6, calf-1, calm-1, cccp-1, ccdc-149, cdh-4, ces-1,
cest-26, cest-3, cgef-1, cnnm-3, col-90, cpg-8, ctsa-1.1, cutl-15, cwn-1, cwn-2, cysl-1, dgn-1, dma-1, dmsr-4, eak-3, eak-6, egl-21, F07A5.4, F08G12.5, F09G8.5, F10E7.9, F11C1.7, F11F1.1, F11F1.8, F15D4.4,
F15G9.1, F15G9.5, F15G9.6, F16B3.3, F16B4.7, F21D5.9, F26F12.3, F32B5.7, F32D1.3, F32D8.15, F32D8.8, F33E2.10, F36H9.7, F37D6.3, F38B2.4, F38B6.6, F38G1.3, F39B2.3, F41C3.7, F42A9.9, F43G6.4, F46C5.2, F46H5.3, F52B10.3, F53B1.3,
F55C10.5, F56F10.2, F59B2.9, F59F5.5, far-2, fbxa-152, fbxa-167, fbxb-105, fbxb-42, fbxb-43, fbxc-48, feh-1, flp-18, frm-10, frm-3, frm-8, frpr-13, frpr-16, gar-3, glb-15, glr-5, gly-2, gpn-1, gtnt-48, gtnt-49,
H37A05.4, hil-7, hint-3, his-37, his-41, hlh-17, hlh-32, hot-1, hpo-36, hum-5, ida-1, iglr-3, ilys-4, ipla-7, jac-1, jip-1, jkk-1, K05G3.1, K07F5.12, K08C7.1, K08E7.6, K10B4.1, K10G9.2, kca-1, kpc-1,
lbp-1, lbp-3, lec-3, lgc-30, lgc-33, lgc-46, lgc-47, lim-9, lin-14, lon-2, lron-10, lron-11, lron-5, lron-9, M03F4.6, M176.5, M195.2, M60.7, magu-3, max-1, mcp-1, mcu-1, mec-7, mig-13, mnr-1,
mps-2, msa-1, msh-5, ncs-3, ndx-1, ngn-1, nhx-5, nlf-1, nlp-15, nlp-57, nmtn-1, nrsn-1, nssp-57, nssp-70, nssp-84, oig-1, ora-1, oxy-5, parg-2, pde-4, pes-7, pfn-1, pgal-1, pghm-1, phac-1,
pitr-4, plst-1, plx-2, pmp-3, ppk-2, prkl-1, ptp-3, ptrg-1, puf-7, pxn-1, R02F2.1, R04B3.2, R10E12.2, R12B2.8, R74.8, rab-37, rab-6.1, rbm-25, ric-19, ric-3, rimb-1, rpm-1, rpy-1, sad-1, sdn-1,
sdz-10, seb-3, slc-36.2, sng-1, snn-1, snt-4, sod-5, spe-47, sphr-1, spig-12, sqt-2, srlf-10, srlf-9, srm-6, srxa-1, ssq-1, stg-2, sto-2, strl-1, sulp-8, svop-1, syd-1, T01C1.4, T04B8.1, T04F8.9,
T05F1.11, T07D10.1, T10B10.4, T14B4.8, T19C4.5, T23F2.3, T25F10.3, T27E4.1, T28D9.1, tag-196, tbc-16, tbc-7, tig-2, tmem-132, tppp-1, ttyh-1, uev-1, unc-10, unc-104, unc-14, unc-2, unc-24, unc-25, unc-37, unc-38,
unc-40, unc-46, unc-5, unc-58, unc-6, unc-69, unc-71, unc-75, unc-79, vab-7, vps-15, W01C8.5, W05H12.2, W08A12.3, W09G12.9, wrk-1, Y106G6G.4, Y116A8C.38, Y116A8C.469, Y116F11A.6, Y17D7C.6, Y25C1A.2, Y34D9A.8, Y38H6A.5, Y39B6A.7,
Y43B11AL.1, Y45F3A.1, Y47D9A.5, Y49E10.16, Y51H4A.1, Y54E10BL.3, Y55B1AR.2, Y57G11C.22, Y64G10A.7, Y67A10A.3, Y73F8A.5, Y92H12BM.1, zag-1, ZC443.3, ZC487.1, ZC581.10, ZC8.6, ZK1010.10, ZK287.1, ZK721.3, ZK792.7, ZK813.4

Genes expressed here: enriched, WBPaper00061340; WBPaper00065841 (39):
- acr-14 (AcetylCholine Receptor)
- acr-9 (AcetylCholine Receptor)
- agr-1 (Agrin)
- asp-9 (Peptidase A1 domain-containing protein)
- B0563.18 (Transposase)
- C44H4.6 (Protein kinase domain-containing protein)
- ccb-2 (SH3 domain-containing protein)
- cest-19 (Carboxylesterase type B domain-containing protein)
- cha-1 (Choline O-acetyltransferase)
- del-1 (Amiloride-sensitive sodium channel subunit alpha;Degenerin del-1)
- dmsr-5 (G-protein coupled receptors family 1 profile domain-containing protein)
- F02A9.7 (CX domain-containing protein)
- F08D12.12 (RING-type domain-containing protein)
- F11C1.10 (Photosystem reaction center subunit H)
- F11C1.4 (Lipid droplet-associated hydrolase)
- F22F1.2 (non-specific serine/threonine protein kinase)
- gab-1 (Gamma-aminobutyric acid receptor subunit beta)
- gbb-1 (G-protein coupled receptors family 3 profile domain-containing protein;Gamma-aminobutyric acid type B receptor subunit 1)
- gtnt-3 (Glycosyltransferase family 92 protein)
- H43I07.4 (uncharacterized protein)
- hot-8 (Protein quiver)
- iglr-1 (Ig-like domain-containing protein)
- K01A11.1 (Spaetzle domain-containing protein)
- lgc-37 (Ligand-Gated ion Channel)
- lurp-1 (UPAR/Ly6 domain-containing protein)
- M03E7.1 (Major sperm protein)
- mab-5 (Homeobox protein mab-5)
- mab-9 (T-box protein 12)
- mec-9 (Kunitz/Bovine pancreatic trypsin inhibitor domain protein)
- nssp-12 (Neuropeptide-Like Protein)
- sod-4 (Extracellular superoxide dismutase;Superoxide dismutase)
- twk-29 (Potassium channel domain-containing protein)
- twk-39 (Potassium channel domain-containing protein)
- unc-3 (Transcription factor unc-3)
- vab-23 (C4H2-type domain-containing protein)
- Y53F4B.12 (Amino acid permease/ SLC12A domain-containing protein)
- ZC581.3 (CPG4 domain-containing protein)
- ZK673.11 (Protein aurora borealis)
- ztf-26 (C2H2-type domain-containing protein)

Genes expressed here: enriched, WBPaper00061340; WBPaper00061651 (51):
ben-1, C08G9.1, C24A3.2, C50D2.6, cdka-1, cla-1, clip-1, cpx-1, F32B4.5, F45E1.1, F57B7.2, frm-1, gcy-28, gdi-1, goa-1, gpc-2, gpr-158, H11E01.3, jnk-1, lfi-1, lntl-1, mbl-1, mfsd-6, mpz-1, ncs-2,
nrx-1, nssp-60, pfk-1.1, rab-3, sax-7, snt-1, T10B5.4, tag-68, tba-1, tent-5, tpan-1, ttbk-7, unc-1, unc-115, unc-13, unc-18, unc-41, unc-76, unc-80, unc-9, W02C12.2, W05H12.1, Y54G2A.26, Y55B1BR.6, Y72A10A.1,
Y97E10C.1

Genes expressed here: enriched, WBPaper00061340; WBPaper00061651; WBPaper00065841 (49):
- acc-4 (Acetylcholine-gated ion channel acc-4;Ligand-Gated ion Channel)
- C06E7.2 (uncharacterized protein)
- C13A2.12 (Trichohyalin)
- cle-1 (Collagen alpha-1(XVIII) chain;Endostatin domain-containing protein;Fibronectin type-III domain-containing protein)
- cutl-19 (Cuticlin-like protein 19)
- F02A9.1 (uncharacterized protein)
- F08F3.1 (uncharacterized protein)
- F08G5.3 (BMERB domain-containing protein;Mnd1 domain-containing protein)
- F29B9.12 (uncharacterized protein)
- F54E4.4 (ShKT domain-containing protein)
- gbb-2 (Gamma-aminobutyric acid type B receptor subunit 2)
- glb-22 (GLOBIN domain-containing protein;Globin domain-containing protein)
- gopc-1 (Golgi-associated PDZ and coiled-coil motif-containing protein)
- H14E04.2 (Winged helix-turn-helix domain-containing protein)
- hecw-1 (E3 ubiquitin-protein ligase hecw-1)
- hot-2 (Homolog of Odr-2 (Two))
- K07C11.7 (Calcineurin-like phosphoesterase domain-containing protein;UPF0046 protein K07C11.7)
- K09F6.10 (DNA-directed DNA polymerase)
- K09F6.9 (Major sperm protein)
- lgc-31 (Neur_chan_memb domain-containing protein;Neurotransmitter-gated ion-channel transmembrane domain-containing protein)
- lin-39 (Homeobox protein lin-39)
- madd-4 (Protein madd-4)
- mig-1 (Frizzled-4)
- nanp-1 (Phosphoglycolate phosphatase)
- nlp-9 (Neuropeptide-Like Protein)
- nssp-20 (Activin_recp domain-containing protein)
- nssp-78 (Accessory protein 7b;Zf-C5HC2 domain-containing protein)
- oig-5 (Ig-like domain-containing protein)
- rhgf-1 (Guanine nucleotide exchange factor)
- sto-6 (Band 7 domain-containing protein)
- tag-180 (VWFA domain-containing protein)
- tsp-7 (Tetraspanin)
- ttr-52 (Transthyretin-like protein 52)
- twk-13 (Potassium channel domain-containing protein)
- twk-17 (Potassium channel domain-containing protein)
- twk-30 (Fibronectin type-III domain-containing protein)
- twk-46 (Two pore potassium channel protein sup-9)
- twk-48 (Potassium channel domain-containing protein)
- twk-49 (Potassium channel domain-containing protein)
- twk-7 (TWiK family of potassium channels protein 7)
- unc-77 (Sodium leak channel NALCN)
- Y119C1B.3 (Transmembrane protein 26)
- Y47A7.2 (Venom polypeptide)
- Y53F4B.51 (uncharacterized protein)
- Y54E2A.10 (uncharacterized protein)
- ZC155.2 (Histone H2A/H2B/H3 domain-containing protein)
- ZK1067.4 (Transmembrane protein 151 homolog)
- ZK757.2 (uncharacterized protein)
- zyx-1 (Zyxin)

Genes expressed here: enriched, WBPaper00061340; WBPaper00066550 (14):
EGAP4.1, ZC449.4, C29H12.6, Y66C5A.1, mihp-1, C24H12.1, F28E10.1, sbt-1, F21A9.2, elt-1, pacs-1, ugt-50, npr-2, far-1

Genes expressed here: enriched, WBPaper00061651 (76):
- aldo-1 (Fructose-bisphosphate aldolase 1)
- anc-1 (Calponin-homology (CH) domain-containing protein;KASH domain-containing protein;Nuclear anchorage protein 1)
- aqp-2 (Aquaporin-9)
- blos-2 (Biogenesis of lysosome-related organelles complex 1 subunit 2)
- C53C7.5 (pseudo)
- casy-1 (Calsyntenin C-terminal domain-containing protein;Secreted calsyntenin-1)
- chdp-1 (Calponin homology domain-containing protein)
- cka-2 (Choline kinase A2)
- clp-1 (Calpain clp-1)
- cmd-1 (Calmodulin;EF-hand domain-containing protein)
- cnb-1 (EF-hand domain-containing protein;Protein phosphatase 2B regulatory subunit cnb-1)
- dhs-17 (Retinol dehydrogenase 14)
- drap-1 (Transcription factor CBF/NF-Y/archaeal histone domain-containing protein)
- eat-6 (Sodium/potassium-transporting ATPase subunit alpha)
- enol-1 (Enolase)
- F07H5.5 (pseudo)
- F13E9.11 (uncharacterized protein)
- F19C6.2 (uncharacterized protein)
- F35A5.8 (BAR domain-containing protein;SH3 domain-containing GRB2-like protein B1)
- F38B6.17 (ncRNA)
- F38B6.2 (uncharacterized protein)
- F47F2.1 (cAMP-dependent protein kinase, catalytic subunit-like)
- F55C12.4 (uncharacterized protein)
- fat-1 (Omega-3 fatty acid desaturase fat-1)
- ftt-2 (14-3-3 domain-containing protein;14-3-3-like protein 2)
- gpb-1 (Guanine nucleotide-binding protein subunit beta-1;WD_REPEATS_REGION domain-containing protein)
- gpd-2 (Glyceraldehyde-3-phosphate dehydrogenase 2)
- gsa-1 (Guanine nucleotide-binding protein G(s) subunit alpha)
- H06I04.6 (CX domain-containing protein)
- his-24 (Histone 24)
- his-72 (Histone H3.3 type 2)
- hmg-1.1 (HMG box domain-containing protein)
- hsp-70 (Heat shock protein 70)
- ilcr-1 (Interleukin cytokine receptor-related protein 1)
- kin-2 (cAMP-dependent protein kinase regulatory subunit)
- lep-5 (ncRNA)
- lin-15A (Protein lin-15A)
- lin-15B (Protein lin-15B)
- lron-3 (LRRCT domain-containing protein)
- mbk-2 (Dual specificity tyrosine-phosphorylation-regulated kinase mbk-2)
- mca-3 (Calcium-transporting ATPase)
- mec-12 (Detyrosinated tubulin alpha-3 chain)
- MTCE.7
- mvk-1 (GHMP kinase C-terminal domain-containing protein)
- ND4 (NADH dehydrogenase subunit 4)
- ND6 (NADH dehydrogenase subunit 6)
- nlp-53 (Neuropeptide-Like Protein)
- oaz-1 (Ornithine decarboxylase antizyme)
- pck-1 (Phosphoenolpyruvate carboxykinase)
- pqn-52 (DUF1080 domain-containing protein)
- R107.5 (uncharacterized protein)
- ret-1 (Reticulon-like protein)
- rho-1 (Ras-like GTP-binding protein rhoA)
- rig-3 (Neuronal immunoglobulin domain-containing protein rig-3)
- rplp-0 (Large ribosomal subunit protein uL10)
- rrn-3.1 (26S ribosomal RNA)
- rrn-3.56 (rRNA)
- saeg-1 (Suppressor of activated egl-4 protein 1)
- snb-1 (Synaptobrevin-1)
- soem-1 (Protein soem-1)
- spc-1 (Spectrin alpha chain)
- sup-1 (Protein SUP-1)
- T01G1.2 (uncharacterized protein)
- tax-6 (Serine/threonine-protein phosphatase 2B catalytic subunit)
- tba-2 (Tubulin alpha-2 chain)
- tbb-2 (Tubulin beta-2 chain)
- twf-2 (Twinfilin)
- txt-13 (transcellular chaperone signaling (x)cross tissue)
- unc-44 (AO66 ankyrin;Ankyrin-2;Trans-sialidase;UNC-44;ZU5 domain-containing protein)
- unc-54 (Myosin-4)
- unc-64 (Syntaxin-1A homolog)
- unc-68 (Ryanodine receptor)
- unc-70 (Spectrin beta chain)
- vdac-1 (putative voltage-dependent anion-selective channel)
- Y43F8B.2 (GSKIP domain-containing protein)
- ZK1320.13 (Purkinje cell protein 4-like protein 1)

Genes expressed here: enriched, WBPaper00061651; WBPaper00065841 (18):
C02B10.3, F52A8.3, gar-2, hex-1, kvs-1, nlp-13, nlr-1, R10E11.5, smp-1, syg-2, T13H5.1, T19C3.3, T28D6.5, twk-35, twk-40, VM106R.1, zig-8, ZK622.5

Genes expressed here: enriched, WBPaper00065841 (77):
- acr-17 (AcetylCholine Receptor;Neur_chan_memb domain-containing protein)
- acr-19 (AcetylCholine Receptor)
- acr-20 (AcetylCholine Receptor)
- acr-24 (AcetylCholine Receptor)
- acs-2 (Medium-chain acyl-CoA ligase ACSF2, mitochondrial)
- bnc-1 (Basonuclin zinc finger protein homolog)
- C15F1.2 (uncharacterized protein)
- C18B2.2 (sulfotransferase family protein)
- C26G2.2 (Hyphal_reg_CWP domain-containing protein)
- C45G9.8 (uncharacterized protein)
- C47E12.12 (uncharacterized protein)
- C47E8.3 (G-protein coupled receptors family 1 profile domain-containing protein)
- C54G7.1 (DUF19 domain-containing protein)
- cal-8 (EF-hand domain-containing protein)
- clec-250 (C-type lectin domain-containing protein)
- col-130 (Nematode cuticle collagen N-terminal domain-containing protein)
- cpd-2 (Peptidase M14 domain-containing protein)
- cyts-1 (Tryptophan synthase beta chain-like PALP domain-containing protein)
- dbl-1 (Protein dbl-1)
- del-9 (DEgenerin Like)
- dop-3 (Dopamine receptor 3)
- eff-1 (Protein kinase domain-containing protein)
- F08G5.19 (ncRNA)
- F14B4.1 (EGF-like domain-containing protein)
- fbxb-67 (F-box domain-containing protein)
- fbxb-69 (F-box associated domain-containing protein)
- frpr-19 (G-protein coupled receptors family 1 profile domain-containing protein)
- frpr-5 (G-protein coupled receptors family 1 profile domain-containing protein;G_PROTEIN_RECEP_F1_2 domain-containing protein)
- gem-4 (Nicotinic receptor-associated protein 1)
- gnrr-1 (G-protein coupled receptors family 1 profile domain-containing protein)
- gnrr-4 (G-protein coupled receptors family 1 profile domain-containing protein)
- H08M01.1 (RING-type domain-containing protein)
- hot-6 (Protein quiver)
- K01A11.8 (ncRNA)
- K03H6.5 (G-protein coupled receptors family 1 profile domain-containing protein)
- K09F6.14 (ncRNA)
- K09F6.15 (uncharacterized protein)
- K09F6.6 (SET domain-containing protein)
- K10H10.6 (Ketoreductase domain-containing protein)
- let-756 (Protein let-756)
- lgc-35 (Gamma-aminobutyric acid receptor subunit beta)
- lgc-38 (Gamma-aminobutyric acid receptor subunit beta)
- lgc-4 (Ligand-gated ion channel 4)
- lgc-57 (Glycine receptor subunit beta-type 4)
- marc-5 (RING-CH-type domain-containing protein)
- mctp-1 (C2 domain-containing protein)
- mec-1 (BPTI/Kunitz inhibitor domain-containing protein;CRE-MEC-1 protein;Papilin)
- mom-5 (Protein mom-5)
- ncam-1 (NCAM (neural cell adhesion molecule) homolog)
- ndnf-1 (Protein NDNF C-terminal domain-containing protein)
- nep-26 (Neprilysin)
- nlp-58 (Neuropeptide-Like Protein)
- npr-37 (G_PROTEIN_RECEP_F1_2 domain-containing protein)
- poml-2 (Arylesterase)
- pry-1 (Axin-like protein pry-1)
- pugs-6 (BPTI/Kunitz inhibitor domain-containing protein)
- R07D5.2 (G-protein coupled receptors family 1 profile domain-containing protein)
- smd-1 (S-adenosylmethionine decarboxylase beta chain)
- srb-17 (Serpentine receptor class beta-17)
- syg-1 (Ig-like domain-containing protein;Synaptogenesis protein syg-1)
- T05E11.7 (pseudo)
- T23G4.2 (Lon proteolytic domain-containing protein)
- T25B9.3 (Cystatin domain-containing protein)
- talp-3 (TALPid3 (TALPID3) functional homolog)
- tlp-1 (Zinc finger protein tlp-1)
- tmc-1 (Transmembrane channel-like protein 1)
- trp-1 (Transient receptor ion channel domain-containing protein;Transient-receptor-potential-like protein)
- ugt-65 (NADH dehydrogenase subunit 1;UDP-glucuronosyltransferase)
- unc-49 (Gamma-aminobutyric acid receptor subunit beta;Neur_chan_memb domain-containing protein;Neurotransmitter-gated ion-channel ligand-binding domain-containing protein;Neurotransmitter-gated ion-channel transmembrane domain-containing protein;uncharacterized protein)
- unc-82 (Protein kinase domain-containing protein)
- Y37F4.1 (BAR domain-containing protein)
- Y46D2A.1 (CUB_2 domain-containing protein)
- Y57G11C.20 (MSP domain-containing protein)
- Y73E7A.3 (Solute carrier family 35 member F1;Solute carrier family 35 member F2)
- Y92H12BL.4 (MTTase N-terminal domain-containing protein)
- zig-10 (Ig-like domain-containing protein)
- ZK849.1 (PDZ domain-containing protein)

Genes expressed here: enriched, WBPaper00066550 (58):
- egl-18 (Putative transcription factor egl-18)
- F26F12.8 (uncharacterized protein)
- try-7 (Peptidase S1 domain-containing protein)
- nlp-7 (Neuropeptide-like protein 7)
- prmn-1 (PRoMiNin (5-transmembrane domain glycoprotein) homolog)
- glr-4 (GLutamate Receptor family (AMPA))
- dpy-23 (AP-2 complex subunit mu)
- bus-8B (Alpha-1,3/1,6-mannosyltransferase ALG2)
- anp-1 (Aminopeptidase)
- mig-39 (HAT C-terminal dimerization domain-containing protein;Zinc finger BED domain-containing protein 39)
- F10G8.9 (beta-ketoacyl-)
- flp-16 (GQTFVRF-amide)
- ZK353.10 (Cell division protein FtsL)
- F57A8.1 (Protein TSSC4)
- F44E5.5 (Heat shock protein 70)
- kcc-2 (K+/Cl-Cotransporter)
- nssp-58 (Protein quiver)
- cal-4 (EF-hand domain-containing protein)
- F44E5.4 (Heat shock protein 70)
- ncx-4 (Sodium/calcium exchanger membrane region domain-containing protein)
- Y53F4B.45 (ncRNA)
- C25A6.1 (Serine/threonine-protein phosphatase)
- madd-2 (E3 ubiquitin-protein ligase TRIM9)
- tba-9 (Tubulin alpha chain)
- snt-3 (C2 domain-containing protein)
- twk-18 (TWiK family of potassium channels protein 18)
- dmsr-7 (G-protein coupled receptors family 1 profile domain-containing protein)
- flcn-1 (Folliculin;Folliculin DENN domain-containing protein;UDENN FLCN/SMCR8-type domain-containing protein)
- shc-2 (SH2 domain-containing protein)
- ins-17 (Insulin-like peptide 17)
- stn-2 (PDZ domain-containing protein)
- Y41D4B.24 (G-protein coupled receptors family 1 profile domain-containing protein)
- Y43F8B.1 (MIF4G domain-containing protein;Prion-like-(Q/N-rich)-domain-bearing protein;Titin;ZM domain-containing protein)
- W05E10.5 (GATA zinc finger domain-containing protein 14-like)
- lec-1 (32 kDa beta-galactoside-binding lectin;Galectin)
- mans-2 (Mannosyl-oligosaccharide 1,2-alpha-mannosidase mans-2)
- klp-4 (Kinesin motor domain-containing protein)
- egl-47 (putative G-protein coupled receptor egl-47)
- T10G3.8 (Cyclin-dependent kinase inhibitor)
- srr-6 (ABC transmembrane type-1 domain-containing protein)
- F42H10.6 (Putative esterase F42H10.6)
- gtnt-51 (Glycosyltransferase family 92 protein)
- acbp-1 (Acyl-CoA-binding protein homolog 1)
- F49H12.3 (Potassium channel tetramerization-type BTB domain-containing protein)
- selt-1.2 (Thioredoxin reductase-like selenoprotein T homolog selt-1.2)
- cav-1 (Caveolin;Caveolin-1)
- srx-115 (7TM GPCR serpentine receptor class x (Srx) domain-containing protein)
- uig-1 (PH domain-containing protein;Protein vav)
- har-2 (RING-type domain-containing protein)
- T02E9.5 (uncharacterized protein)
- ahcy-1 (Adenosylhomocysteinase)
- igcm-4 (receptor protein-tyrosine kinase)
- F53A2.1 (DUF19 domain-containing protein)
- K09A9.6 (Aspartyl/asparaginy/proline hydroxylase domain-containing protein)
- T05C1.2 (Protease III)
- nssp-16 (Neuropeptide-Like Protein)
- F26E4.3 (putative peptidase C1-like protein F26E4.3)
- Y41C4A.17 (ncRNA)

Structure: DA1
Ventral cord motor neurons, innervate dorsal muscles
Identifier: WBbt:0004871
Parent terms: is a DA neuron; is a retrovesicular ganglion neuron
